Organism: Homo sapiens
Source: Harmonizome dataset DISEASES Text-mining Gene-Disease Association Evidence Scores
Set type: disease
Association: gene-disease associations from automated text-mining of biomedical literature
Measurement: association by text-mining

Genes (44):
- ATP12A (ATPase H+/K+ transporting non-gastric alpha2 subunit)
- ATP4A (ATPase H+/K+ transporting subunit alpha)
- CDX1 (caudal type homeobox 1)
- CDX2 (caudal type homeobox 2)
- CCK (cholecystokinin)
- GAST (gastrin)
- LMBRD1 (LMBR1 domain containing 1)
- MUC17 (mucin 17, cell surface associated)
- PTGS2 (prostaglandin-endoperoxide synthase 2)
- NR0B2 (nuclear receptor subfamily 0 group B member 2)
- ELSPBP1 (epididymal sperm binding protein 1)
- TFF1 (trefoil factor 1)
- MUC5B (mucin 5B, oligomeric mucus/gel-forming)
- SLC26A6 (solute carrier family 26 member 6)
- MUC4 (mucin 4, cell surface associated)
- DSC2 (desmocollin 2)
- NR1H4 (nuclear receptor subfamily 1 group H member 4)
- LRP5 (LDL receptor related protein 5)
- GPBAR1 (G protein-coupled bile acid receptor 1)
- DSC3 (desmocollin 3)
- SLC26A3 (solute carrier family 26 member 3)
- KRT14 (keratin 14)
- MNX1 (motor neuron and pancreas homeobox 1)
- MUC1 (mucin 1, cell surface associated)
- DMBT1 (deleted in malignant brain tumors 1)
- TAS1R3 (taste 1 receptor member 3)
- MUC2 (mucin 2, oligomeric mucus/gel-forming)
- BCL2L11 (BCL2 like 11)
- CPB1 (carboxypeptidase B1)
- SP6 (Sp6 transcription factor)
- CXCL8 (C-X-C motif chemokine ligand 8)
- MDH2 (malate dehydrogenase 2)
- MDH1 (malate dehydrogenase 1)
- MUC6 (mucin 6, oligomeric mucus/gel-forming (gene/pseudogene))
- JUN (Jun proto-oncogene, AP-1 transcription factor subunit)
- CDH5 (cadherin 5)
- CYP2C19 (cytochrome P450 family 2 subfamily C member 19)
- SOX9 (SRY-box transcription factor 9)
- LCT (lactase)
- KRT18 (keratin 18)
- ALB (albumin)
- HNF1A (HNF1 homeobox A)
- BMP4 (bone morphogenetic protein 4)
- TFPI (tissue factor pathway inhibitor)

Set: bile reflux
